Organism: Homo sapiens
Source: GTRD 20.06 (part 2 of 4)
Method: at least one ChIP-seq meta-cluster of the factor in the promoter, -1000 to +100 bp from the transcription start site

Bound genes, continued:
STK10 SLC44A1 CUL4A ZNF263 PTCH1 PPP1R2 CRAMP1 ZNF585A ALG14 AHCTF1 AUP1 QSER1 CNDP2 MIR3613 ZFAND6 RAD18 FAM241B KPNA1 LINC01547 ANKAR COTL1 SHKBP1 MAP4K4 EIF4A1 RNF34
JSRP1 NDUFS2 RABAC1 CMPK2 SEMA3B NAA38 FUS PLCB2 AC245140.2 RUSC1 ITGA5 MXRA7 CTNNB1 MEX3D LINC01315 TXNL4B SF3B1 LINC01322 UBE2K PHLDB1 ST20-MTHFS SPIN1 BIRC2 AL023881.1 PDS5A
HTR7P1 CCDC87 AC009163.7 BRD3 TMEM267 MSRB1 POLL DERL1 AC018926.2 TAF7 SH3KBP1 CIAO1 SOX13 NUP98 ENSG00000214546 DEPDC1 PRDX1 RN7SKP11 ATG2B AC027682.6 SLC28A2-AS1 PA2G4 PABPC1L WAC ITPRIPL2
CFAP210 ETNK1-DT IGF1R WBP2 KLLN GLTC1 AC134682.1 CARMIL3 ZNF121 SRRM5 HLA-A ENSG00000277986 LRP5 AAR2 ENSG00000225813 LBX2 AC099811.5 TMEM256 KLHL26 DYNC1LI1 PSMD11 CCDC149 SMKR1 MAPKAPK5 MIR4665
INPP1 AC024267.6 JMJD6 SRRM2 PFN1 MGMT POLE4 ZBED5 IL4I1 ILF3 WDR7 ATP6V0D1 PAX8-AS1 TTC21A ACTR6 AC099508.1 PKN2 HNRNPA0 ATF6B MYNN LIPT2 SNORD32A TMEM59 AC254629.1 RBM15
EXOC6B NOP14 NFE2L1 DONSON RTN4 POLR3H ETV6 GTF3C1 AP001412.1 SYDE2 MAGOH-DT RPL4 AC051619.7 PCGF1 AC090912.1 KANSL1L SLC37A3 STC1 B4GALT1-AS1 ENSG00000260475 CD40 GPSM3 TSPYL4 SERTAD1 TRIM28
ATP2B4 AC009126.1 MYDGF GLUD1 NIPSNAP3A CDC45 SNORA6 UIMC1 DNAJA4-DT SNHG19 ARRDC3-AS1 SP100 CCM2 ENSG00000237380 MCMBP ENSG00000272192 MGAT1 CEP128 FHAD1 TBC1D13 ENSG00000245281 SRP54 RRAGA H2BC8 SCARNA16
ZNF808 KLHL22 LRPPRC RNVU1-6 PTP4A1 STPG2 RNFT2 ENSG00000251396 SPA17 MMACHC ENSG00000141858 NR2C2 LINC03011 IPO13 AL359258.2 FAM78B LINC02458 ILF3-DT FBXW9 ZC4H2 C3orf52 ENSG00000261431 PSMD2 UBE2N ZNF487
CFAP298-TCP10L NRM SMPDL3A SLC5A4-AS1 PMP22 CCNO-DT SLC38A7 PTPN11 FASN USF2 MNX1 SH3GLB2 ZNF664 FKBP11 TLCD1 MT-TL2 CARHSP1 EXOC4 TIMM9 ZBTB49 AL354707.1 NECAB3 GIT2 MBD6 TIMM17A
ATG12 GPRC5A SLC29A2 AC007686.3 AC012170.2 AC008738.1 ECE1 NADK2 LRRC75B OGA UQCRFS1-DT PTPN23-DT BTNL9 EIF2B4 NEDD4L PAM16 ADAMTSL5 GRK4 TUFM MIPOL1 USB1 BCLAF1 AGO3 PEX5 FKBP7
NBPF3 LCMT1-AS1 ARHGEF12 RGL3 NDUFS4 PHF13 THBS4 HCFC1-AS1 ENSG00000279491 PALM IL15RA FBXL5 PRKG2-AS1 AC078846.1 ENSG00000188002 BMF CANX PAQR3 RPS3A RPL39 FANCM FAM174B POLR3F EIF3J PDZD8
CCDC77 PRPSAP2 KCTD6 SEC13 REEP5 ARRDC2 MALT1-AS1 AARS2 SLCO4A1 SUGP2 MZT2A FAM151B-DT MYO1B TMEM67 MOGS ZNF628 SLC25A44 SNORD54 ILK ZNF641 C16orf95-DT AC064807.3 LDB1 VTA1 AC010913.1
TRIOBP PRRC2C AC012615.1 UTP3 ENSG00000229204 ODR4 SLC35C1 AL591167.1 CIAO2A AL162258.2 ENSG00000226803 ALDOC CHTF18 C2orf15 TRPV2 MED11 ENSG00000004866 RECQL4 CXorf38 ENSG00000273571 AC027682.4 APP-DT SEPTIN7P2 TEP1 ENSG00000248925
RNF214 TEDC2 ANAPC10 NGDN SRR VWA5B2 COMT MAP2K2 PPP2R1B SNRNP40 CENPS STIMATE-MUSTN1 ZNF143-AS1 MOB3C AL161729.1 CCDC24 CAMSAP1 SLC1A4 ZNF133 BBIP1 BNIP2 HCN3 UBA1 HAT1 SCAF11
BMI1 AC006504.7 ZDHHC12 AL139035.1 PDP1 ANAPC7 EML3 NDUFAF8 COPB2 BAZ2B-AS1 AC097639.1 CSNK2B KATNIP PHIP MVD BTBD3 SEPHS1 ENSG00000250938 EMC4 ENSG00000251279 SNORD72 PPP2CA FURIN GATA6 ZNF295-AS1
CASP3 MGME1 AC090844.2 HYAL3 TBC1D10B ZMYM4 PFDN1 CTDSP2 MVK ENSG00000247381 MARCHF6 ANKRD37 RHPN1-AS1 NDUFAF4 LRWD1 DCP2 TMEM158 NRL AC015871.4 AC006213.2 ENSG00000237004 MICAL1 TOMM40L ZNF213-AS1 PEX11B
ITFG2-AS1 NME3 JADE3 ENSG00000276680 NAXD SEC22A PSMA7 TNFSF9 H2AC13 NDE1 SUGT1P4-STRA6LP KAT5 INTS1 SPATS2L PPFIBP2 BPGM CFAP99 DDB2 RBBP4 ENSG00000232065 DHX38 SASS6 ZDHHC9 PSMA5 TEX14
SYT9-AS1 PTPN7 LINC02851 MYG1-AS1 UBE2D2 HSF4 PRRC1 CHM RPAP1 DIS3L-AS1 LY6G5C UNC45A ZNF585B METTL17 ERCC6L2-AS1 GSPT1 SPATS2 C1orf54 IRF2BP1 NAPEPLD FOXK1 PRADC1 SLC39A13-AS1 PRORSD1P ZNF607
ENSG00000215878 INTS12 VPS9D1 CNEP1R1 AC010735.2 ENSG00000279799 MTA1-DT POLR3G NDUFC2 MTRFR SRSF10 GINS2 GNA15 ENSG00000224167 PITPNM2 CKAP4 CCDC127 ABCB7 MCFD2 PPDPF SPEF1 ENSG00000259238 H3C8 PKN2-AS1 GGACT
TTLL6 JMJD7 GTF2E2 AL034428.1 VPS28 ENSG00000260000 GRK6 CCNC FKBP14 RNU6ATAC LTAP1 KCNC4 UBXN11 MIR3199-1 RNFT1-DT MTF1 NUP160 ATP6V1E2 GHET1 TSC22D1 STOML2 FAF2 RNF138 STPG1 COPS5
ZWINT IRGQ FANK1 ZC3H10 SKP2 PRPF18 HIP1 MVB12A TMEM168 TMEM132B KLHL21 INAFM2 AC099343.2 NREP PAXIP1 PON2 FAUP4 UBE3D SUGT1P4-STRA6LP-CCDC180 EDF1 PAICS YIPF3 NIF3L1 RSPH1-DT ENSG00000248101
DLG1 MSANTD3 HSPA6 CSNK2A2 RPL21P122 ENSG00000235280 NOL3 GPR135 ENSG00000229862 ARHGAP12 WEE1 CRACR2B LINC00680 EHBP1 PGD AZI2 PRPSAP1 EDEM2 CHLSN NDUFS1 NUP93 UBE2C THAP6 TAS1R1 ENSG00000229388
TPST2 UQCC6 IPO9 POLR3K ARFGAP1 TRIM47 USP12 TMEM51-AS1 MAU2 ENSG00000223804 HSPA14 ZNF562 AC134772.1 MCM2 ARHGAP21 MED9 COPB1 ITGB1 SCP2 MEF2A U2AF1L4 WDR5 ENSG00000265818 CDKN2A ATP6AP1-DT
ENSG00000215838 ZMYND15 PRKCZ ENSG00000250222 ENSG00000280303 OXR1 SART3 TBXAS1 PAAF1 SSB TLCD5 RFK FKBP5 SLC25A14 LACTB2-AS1 APLF CCNYL1 MYL6B-AS1 MFN2 AC044849.1 TCEA1 MRPL38 LRRC8C-DT GAS5 RSAD2
ALKBH1 EPS8 LLGL2 CBFA2T3 UCHL5 NPC2 ENSG00000272195 LYSMD2 BRD9 GDI2 TELO2 LTBP3 MTA2 ENSG00000163602 TSPAN31 ACVR2A AC018653.1 SNORA24 ZFYVE16 WDR62 HMGCL ZNF786 HSP90AB1 MCOLN1 AL592295.4
DBF4 CTDSPL2 TRIM3 GCC2 OSER1-DT B4GALT6 MRPS16 ATP5MG RNF181 COX10-DT PHLDA1-AS1 AC097358.2 SET STX10 HSDL1 NAA80 SNORA71E ARFRP1 CAPNS1 DEF6 EIF1AD ADGRG6 TMEM238 IL10RA RAB35
HOMER3 HDLBP CCND2-AS1 ZC3H7A ALG5 C1RL-AS1 GID8 MAPK14 Z82244.2 SWT1 CRTAP ADH5 ENSG00000256500 GPI FOXP4 PROSER2 PSMA1 GADD45A ZSCAN9 LNCOC1 PROCA1 SCO1 ENSG00000250644 ZNF354A ENSG00000266904
TTC9-DT SDHAF3 LRRIQ3 DECR2 ADAMTSL4 KBTBD4 DFFB AKAP10 PFDN5 GON7 CRTC3 KATNAL2 ENSG00000266933 C11orf71 EPHX2 FMC1 LGALS8 MRPS28 ENSG00000263963 GTF2IRD2B FBXL18 ATP5F1B BCDIN3D-AS1 AC068724.1 ABCA4
FGF18 ARL6IP5 RRN3P3 CFAP57 MIF AL139412.1 AC018638.7 SLC35E1 PTOV1-AS1 G3BP2 MCOLN2 DNAJC25 MORF4L2 SSR3 CCDC121 L3HYPDH ZFAND1 RAB11FIP3 CLMB YIPF4 VPS51 RABL2B ENSG00000280046 ENSG00000258674 TIMP1
CYP20A1 TIMM22 ZACN RDM1 FBF1 SPPL2A IQCE CDCA7 XPO4 SHANK1 RBCK1 TMEM62 ENSG00000230530 ENSG00000145979 AP001267.2 ZNF23 LINC02068 DDX5 PICALM FYTTD1 PITPNM1 RGS2 MORN1 IFTAP COQ2
TMEM161B FANCA ADPRM CHKB-DT HEXB ARL2-SNX15 SPRYD7 TMEM156 ENSG00000243280 PRDM2 SP110 POFUT1 NDUFB8 FAM3A PTDSS2 ANAPC1 BRF1 WDR13 COMMD9 TENT4B ARMH4 GUSBP1 EPN1 ENSG00000264538 ZNF442
DNAJC14 CYSTM1 NTN1 MIDN LRRCC1 ZSWIM7 AC007405.2 MAP4 SNORA50C ARPC4 BICD1-AS1 TBC1D16 AC090826.2 SCAND3-AS1 RMND1 OAF VEZF1 MXD3 MMUT TMBIM6 ZNF554 PCF11 PSME3IP1 GPX4 GSEC
SECISBP2L ALKBH7 CXCL2 HYCC2 BAIAP2-DT PTRHD1 KIAA1958 EBAG9 PPP1R18 G6PC3 TIGD4 IDH3A GGA1 ENSG00000164053 RNVU1-3 RELL2 MOSPD2 DNAJC28 ENSG00000267852 APOC1 RAB5IF AL049597.2 THAP7 ENSG00000267552 TRAPPC11
C19orf53 ENSG00000279673 ENSG00000270604 MPP3 C19orf47 ENSG00000228816 TAPT1-AS1 FBXO24 COX8A DKKL1 CDH13-AS2 USP53 RNF207 FAM131B-AS2 ENSG00000283224 TMEM94 ENTPD6 DCAF11 NCAPH AL353708.1 RPL3 RNA5S17 PRPF39-DT HGH1 KLHL5
NLRC5 HIF1AN WWC2-AS2 SLC27A5 ENSG00000283590 MARK2 KPNB1 HIPK1-AS1 IGFLR1 CDC20-DT AL645924.1 COPG1 ENSG00000259784 ZNF557 LINC02615 PRKAG2 IRAK1 JPH1 AP000892.1 FKBP1A SNORD49A WAPL-DT AC006357.1 METTL6 CHPF
SMIM14 BRMS1 NUMBL DDX6 MTERF3 C22orf39 TMEM161B-DT ENSG00000229989 IGF2R CLDND2 SRD5A3-AS1 URB2 NIFK LRP1 CORO7 TSC2 RCL1 VKORC1 ENSG00000227766 CDK4 ENSG00000271002 TOM1L2 TTLL12 ZNF83 GORASP2
SPATA6L ATE1 DYRK2 ENTPD4 MIR378D2HG LAMA5 POLR1B GLRX5 ENSG00000274259 TMEM101 MEGF8 CZIB-DT LRP3 B4GAT1-DT CFAP97 E2F3 PGAP3 LINC01145 NOTCH1 FMR1 S100A2 JMJD8 CCDC137 AREL1 IDH1
COPS6 LYRM4 KCNH3 MTCO3P12 AC128687.2 AC015849.2 DTX2 PLP2 ING3 H4C2 PWWP2B ENSG00000264187 SCARB2 PRRT4 ING2-DT ZNF525 SAPCD2 RNF121 MON2 CHD8 CDC14A NUDT2 PPEF1 ZNF14 GSDMD
ZWILCH ARHGEF19 ZMYND12 ZKSCAN2 TTLL11 TMEM170A TMEM218 MTHFR ZMAT1 SNORD105 FDFT1 MMP12 DARS1 RPL27A CEBPA ZNF148 TXNDC5 COPB2-DT AC108488.1 GMDS-DT WDR1 WDR70 EEPD1 TRBV13 ENSG00000272172
XRN2 LEMD2 CHFR GYG1 FIP1L1 AC011815.1 RFX1 hsa-mir-423 AL136131.3 FAM21EP CHERP KIF2C VMA22 COG8 CUL7 NFYC AL138767.1 DOLPP1 CASP6 TNNC2 LLPH-DT ZHX2 RMDN1 TSLIG2 TEAD3
ZBTB11 UTRN CTSH ATXN2L CDK6 OLA1 NHLRC2 MAPK3 RAB24 CCNG1 ENSG00000249141 FOXK2 FRMD5 TIPARP RNF25 ENTPD3-AS1 ENSG00000259788 ZFP62 ENSG00000227803 RO60 LINC00886 SLC25A5 ENSG00000221990 MZT1 LMBR1L
ABHD12 SEPTIN1 KNOP1 CAP1 CAND1 LOC100422399 SNORD59A ZNF490 STRADA GNL1 ISY1-RAB43 SLX4 CCDC9 BCL3 ENSG00000167774 KLHL12 LRRC23 XPO6 NOS3 RTF2 ENSG00000232412 NCK1-DT ABCB8 GSTA4 PINK1
ZNF684 HPS3 MTHFD2L PNP ENSG00000273155 IL12A CENPBD1P CACNB3 PCBD2 NYAP1 AL023803.3 ENSG00000144455 SUN2 AZIN2 AC021242.3 RRP7BP SPRED3 MIR6737 PCED1A EXTL2 EFEMP2 DGKH FAM171B FBXO31 ENSG00000256843
SLC36A4 PDCD6 BICRAL ADNP-AS1 PIGL TMED4 SHOC2 UMPS HERC6 PALS1 ZNF184 PURA ENSG00000226435 ENSG00000253102 RRP36 TRIB1 TDRKH SENP7 COX11 SNORD55 LMLN ANKRD12 LIN37 PPP3CA-DT STRBP
ALG11 ENSG00000260669 NEU1 CTDSPL NDUFC2-KCTD14 NEDD8-MDP1 AC003965.2 ERBB2 PIERCE2 ZNF888 ADCK5 SH2D4A AL353771.1 DNAI4 YY1 TMEM60 SYNGR3 NCSTN ERF ENSG00000200084 PIDD1 ENSG00000274605 HOXA-AS3 PPARD BACC1
TP53I3 DDI2 MED4 RIC8A MANEA-DT BPNT1 TMEM248 F8 ENSG00000248278 SUCLG2 ABRAXAS1 FBXW2 CCDC183-AS1 ENSG00000272438 ATF6 USP11 VTRNA1-3 PLSCR4 CD109-AS1 MICU2 NEK2-DT PRKAB1 ENSG00000279306 VSIG10L PSRC1
POP1 DENND6B CAV2-DT ENSG00000249494 TP53INP1 ZNF439 NBAS MRPL50 LINC02361 AC074286.1 GNG12 ZNF391 LINC01963 RPS28 FBXO5 CD47 HDAC9 GAS2L1 THEM6 SGO2 IQCH ENSG00000280161 ZNF473 ZNF551 ENSG00000248668
TAF9 COX7A2 KRTCAP2 AC093904.1 LRRC37A7P SNORC DCAF4 TMCO4 POLR3D SNORD110 SCARB1 RPS3 EIF4G2 MATCAP1 MARCHF7 CABLES2 PLAGL1 CCDC97 CAST CCDC150 DMRTA2 SFSWAP STX5 PHACTR4 DCUN1D5
DNER ACTB ZNF674 P4HA2 HMGB2 TMEM30A-DT CNIH3 HGSNAT NF2 CES3 QRICH1 YAF2 FAXDC2 ARSB RRP9 FRG1 AC069148.1 OTUB2 ENSG00000227775 ENSG00000225675 MIR3190 HIF1A-AS3 FSAF1 ENSG00000214900 PLBD2
CREBRF PHF1 POLK RELA ATP6V0A1 HMG20A STN1 Z99572.1 TBC1D22A CENPL ENSG00000267228 CLPP TONSL AL137802.2 OSBPL9 SMARCAL1 MYH9-DT PLEKHA8 ACTN1 SF3B4 NFIL3 ASTE1 FAS PGGT1B ENSG00000254854
IQGAP3 TRAF2 LYAR SRGAP2 KIFC2 ATP6V1E1 ENSG00000253390 ENSG00000278013 ZNF431 GPR162 MAN2C1 TDRKH-AS1 MAFK UBE2Q2P1 LRRC41 FBXO44 L2HGDH SCN1B ENSG00000259522 ENSG00000169093 POLR2D SLC35F2 ZKSCAN8 ZNF627 FKBP3
RGS12 SLC33A2 PEBP4 RALGPS1 CDIPT CSNK2A1 MAML3 CLDN23 AP003419.2 THUMPD1 BCL6 USP8 ZNF546 GAREM1 STXBP5 SNORD100 TNIP1 GALNT2 AP001160.3 MRI1 MOSPD3 SNHG15 ZNF252P-AS1 ENSG00000268230 AC098850.2
KCNQ1 FTL YBX3 PRPF40B PDXDC2P-NPIPB14P RBM26-AS1 DCLRE1C ENSG00000247324 PCNX2 LOXL1-AS1 TRIM69 NT5C3A AL513211.1 ENSG00000273004 INTS6-AS1 HCCS UBB ENSG00000227543 ENSG00000260526 MRPS31P5 ATF1 ELP2 DIAPH2 NUTM2B-AS1 C5orf22
GPS1 ZNF438 AC117383.1 ABHD18 ENSG00000281311 PANK4 GPBP1L1 CSTF2 VEPH1 MIA3 RTRAF TUBGCP4 ARL6 ERCC1 HSBP1 SMCO4 ENSG00000280367 MIR3199-2 FRMD6-AS1 PIGH AC103952.1 ASF1B AL357314.1 DAP TMEM258
TUBB4B RPL12 CREM CCDC43 ENSG00000253618 ZDHHC21 CEP131 ARF3 IBA57-DT MYO1E LEO1 PCMT1 GALNT12 CHMP3 TRIP4 SNHG32 SDCBP2 HSPA13 TTC27 FLOT1 SPINT1 AL513314.1 AC064801.1 HLA-F CPD
RRAS2 NFAT5 ADCY9 CDR2 CHEK2 RHOBTB3 IFITM3 GAA ENSG00000266969 AC005486.1 MBOAT2 SNORA63B AL138831.2 DRG2 ZKSCAN2-DT EEF2K NCK2 ZNF652-AS1 TRMT112 ZNF783 MIR4519 LOC124900193 KCNK5 ENSG00000245768 FABP5P3
KLHL36 SRCIN1 FAM111A ATF7 LOC127814295 ASH2L PRDX4 AL583722.2 ERFE LENG1 ENSG00000186854 MIS18BP1 TUSC2 TMEM120B WDR91 AL392046.1 SDHAF2 PRODHLP STAG3 ZNF593 C10orf143 FAM228B PRDX3 PRSS23 RABEPK
H3C9P DAP3 VIRMA CSRNP2 CFAP61 AVPI1 PIAS4 ZFP36L1 ZBTB21 AC006449.2 ENSG00000255513 DEAF1 DNAAF19 ZNF778 ENSG00000267750 SESN2 CTSZ ZDHHC8BP ANO7 NPR1 KCNQ4 NUDT13 TMEM167A LETM2 TARS2
CBARP CCT5 MRPS33 UPF3B ZNF22-AS1 TMEM150A CCNO DNLZ ENSG00000266929 RPL24 ACD PHF12 NDUFA5 LIMA1 PRDM4 NAA60 ACAP3 CRELD2 RPS15A RAB14 ENSG00000255992 AC002310.4 BCAR1 UBA2 H1-9P
HEBP2 ENSG00000275198 ZBTB7A COX16 POMZP3 HHATL-AS1 ENSG00000259595 GGPS1 HOXC6 ENSG00000261553 ERCC6 MRPS7 TMEM254 CUEDC1 MT1M SRSF7 ARL4A PASK RAB11B-AS1 YOD1 ENSG00000245910 MTFP1 C16orf95 LTB4R2 AC079305.1
INTS14 DUSP8 BCL2 CDC42BPB NPM1 TCF7L2 SLC25A42 CNBD2 BTBD10 SLC25A19 NBR2 AREG HSD52 LOC124900217 LOC101929566 EXO5 LZTS2 ADAR IMPDH2 ZMYND8 DENND4A CUL9 RABGAP1L-DT TSPAN33 MAP2K7
NCAPG2 ENSG00000246596 IKBKB-DT LSM14A MARCHF10 PXMP2 MANEA ENSG00000203709 TRAF7 ENSG00000260170 TYMS IMPA2 CSE1L-DT ISOC1 KAT6A PRKCSH LINC00853 PSMB4 TEX38 AC006483.2 TFG ERMAP AC009560.1 PEDS1-UBE2V1 ENSG00000272410
WASF1 AXDND1 CEP170B RAD51AP1 AC026691.1 ALDH3A2 UBTF MAP4K1 CUTA ENSG00000230337 FIZ1 SLC35B2 LOC105370921 PRKAR1B RABEP2 LOC124901619 ENSG00000260742 BORCS5 ABLIM2 AC022201.2 PSD NLN ENSG00000277502 DMRT2 CYB5R3
ZNF852 DCP1A GFPT1 PRMT1 ABCB9 CYFIP2 TUG1 RASA1 COPE SNORD50B STXBP4 ENSG00000280778 ZNF446 AC040904.1 ANKRD23 G6PD ACSF2 STK24 RSF1 BRWD1 FIG4 TDG KDM1B CLCN5 NENF
VWA5A BLTP3A FRS2 SPIRE2 SIRT7 WASL SERBP1 TRAM2 GNA11 CIMIP5 OTUD7B DDX41 MRPL36 ELP6 TTC31 LOC124904048 AQP11 STAT3 TRAPPC13 WDR55 NAP1L4 OAS3 RBM23 KIF23-AS1 CENPU
KIAA0586 NOC2L NR2C2AP ZNF503-AS2 TSSC4 ENSG00000276089 SLIRP-OT1 ERVK3-1 CCNDBP1 PSMB8-AS1 LONP1 STIP1 PLEKHA8P1 ENSG00000272931 MED30 NACC1 ZFHX2 CPNE7 ZNF516 RNVU1-21 ENSG00000270673 NTAN1 PARD6B ENSG00000233871 TWSG1
IL1R1 MEIS3 TMEM182 TRPT1 PCSK7 RNF113A AL033528.2 CDS1 HOMER2 ZNF680 CHKA PARP1 PIGBOS1 AGBL5-AS1 CELSR3 EMP1 UPP1 S1PR2 ENSG00000259349 NCBP2AS2 FNIP2 HSPB9 FBXL12 GCDH SOAT1
NMT1 AC009088.2 WDR73 USP3-AS1 RELCH BCL10 RAB8B AC006581.2 ENSG00000247844 AC008734.2 ENSG00000271335 HCFC2 AC096536.2 RAB33B-AS1 MPHOSPH9 SNX4 SPACA6 BMS1P4-AGAP5 ACAT1 ZNF468 AC051619.8 ENSG00000254973 CEP83-DT PPIA FAM161B
FLYWCH1 AC001226.1 ENSG00000223546 MT-TS2 MRM2 RBMX LOC100419318 TARDBP RAB11FIP5 TDP2 N4BP2 MEX3A HEMK2 ENSG00000272865 RNF123 POLR2F GFOD2 PEX19 MAPK6-DT ODF2L SLC19A2 ENSG00000272524 COQ7 NAA10 ADIPOR2
STAG3L4 SNORA7A SNHG21 ZNF775 HIF1A ALDH1A3-AS1 NANS AC069185.1 SLC4A8 RUSF1-DT IQCK ASIC1 COPS3 TEX10 H1-2 RPL14 CENPT PPIL3 COPG2 TM2D1 ENSG00000176700 PSME1 AL008635.1 ZNF699 CKMT2-AS1
SEMA4B MIR345 NLRX1 ELAC2 CDK2AP1 EBLN3P TOR2A GUSBP11 ENSG00000253320 TSHZ1 VPS45 LINC02166 AC080188.1 ATXN7L3 H2BC7 ZMAT5 RUNDC3A MIR191 ATG2A PCDHB2 CBX5 TVP23C TXNDC15 SLC35B3 MZT2B
HSF2BP CCT6A SMG5 ZNF223 MARF1 POLR2K TFAP2C HSD3B7 MYRF THAP4 R3HCC1 LZTS3 KIN NPHP3-ACAD11 HIGD2B NDFIP2-AS1 MED25 AGFG1 NDUFAF1 ARFGEF2 CC2D2B PPT1 USP22 WASHC2C PARD3B
RBM22 SOD2 TPM1 CAPN1-AS1 DNAH7 SVBP MISO1 MIR17HG TAGAP-AS1 SIN3B ENSG00000279742 ENSG00000261002 AC015795.1 SF3B3 ENKUR BCAP31 EIF2D LRIG3 ARID4A TMEM127 CCRL2 DIAPH3 UBE2E3 SLC44A2 MIR4530
NCOA4 GOSR2 ZNF417 BRPF1 SIVA1 CABLES1 UQCRB-AS1 VDAC3 ENSG00000267416 CCDC25 CXCL3 SNORA80B ATRX BRCA1 YAE1 PRMT5 ENSG00000226386 TET3 SLC39A1 MUS81 THOC7 PTEN PYM1 FPGT-TNNI3K PLAG1
SLC26A2 SYS1 LCDR RBM27 AC105137.2 PPP1R3B ENSG00000272967 GPR199P SPHK1 REXO4 KLHDC2 RRM2 ZNF385A AHCYL1 MIR7-3 LRPAP1 NEMF RPS11 CHD9 KRTAP4-16 LANCL2 METTL5 SCD SDF4 MCPH1
ARMC8 PHF21A SMARCA4 GNB2 STAMBPL1 ENSG00000236677 ENSG00000225302 DMTN SNHG8 NT5DC2 PIGG CFAP418-AS1 GALNT6 GAS2L3 ADAM22 RAD54B EPAS1 ZNF233 AP000777.2 LPCAT3 DPYSL2 ENSG00000245958 AC139149.1 LCLAT1 BISPR
PRXL2A HECTD4 ANKRD42 RNASEH1 ENSG00000280571 NSUN3 AQR WDSUB1 DNAAF10 SNRPA1-DT ENSG00000279865 RBMXL1 MAPKAP1 DNAJC25-GNG10 CSTF3 BLOC1S3 ENSG00000169084 ADAP2 UBA6-DT TBP NCOA3 RNASEH2A AC004895.1 RASSF4 ZNF358
ENSG00000254860 PLIN3 USP34 AK2 RPIA MRAS FLJ33534 ZNF583 HERPUD1 GOLGA2 GLB1L SNORA40 LINC01569 REXO1 METTL2B IST1 TRMT10B ZDHHC3 PTGES3 SFT2D3 CNNM4 ENSG00000228340 ACOT13 ENSG00000176933 PCAT7
AC145285.6 UQCRB ZEB1 AC027307.1 TP53RK FAM204A SEMA4C ENSG00000267002 AKT1S1 NDUFA12 RFC4 CETN2 CFAP69 ENSG00000269026 PPIH ENSG00000253771 PAPOLA PLAC8 KDM7A ATP6V1G2 XRCC6 PTCD2 FZD5 SLC25A11 TBCB
INCENP SEC63 LAMB3 ZNF574 KLHL35 ACP7 MED18 FRMD8 AC010997.2 LIPE ENSG00000231909 CEP76 TMX2 BAHD1 IFNAR1 ENSG00000181222 PSMA2 DMAP1 SKP1 HCP5 BFSP1 MIF4GD NUDCD3 PRPF40A KIAA1549
YPEL1 AC022098.2 ARL16 TOR1B ENSG00000257155 ENSG00000229582 THADA ANAPC4 BCKDK NDUFA10 ARMC9 PIH1D1 TRMT13 NDUFA3 KDM2A AL512288.1 NDUFAF2 TUBGCP2 CEP250 CABP1-DT ATP5ME ZDHHC24 RALGAPA1 HGS HNRNPA1
HGF AC067930.1 KIF1B AP1B1 DCTN6-DT CWC22 UBXN8 TSGA10 KCNIP3 ENSG00000255339 GLB1 GRPEL1 DKFZP434A062 TRMT1 C15orf61 LSM8 PLXND1 ENSG00000260992 DNMT3A GATC LENG8-AS1 SNX3 NUP188 PGK1 DBIL5P
CYLD PAXIP1-DT ENSG00000235042 OAT TAOK1 TAX1BP1-AS1 SMPD1 LINC01816 UTP25 PCOLCE-AS1 MED20 LGALSL SEPTIN7 NEPRO-AS1 GALNT4 PRMT2IP STIMATE KLF16 FARP2 TUBA4B THAP10 IFNAR2 ENSG00000257433 TARBP2 RWDD3-DT
BRD7 NFKBIA RALGAPB PGAP4 TBC1D2 ENSG00000280233 DLG2 ARID1B TMEM68 USE1 TIFA H2BC20P ZNF837 AC009133.2 ZNF33A UBXN1 MAPK6 PCDHB8 CBX6 SLC30A6 PRKAB1-AS1 C1orf174 MIMS2 SH3RF1 PTGES3L-AARSD1
ENSG00000253695 RNF111 PSMB7 ENSG00000270024 HEATR3 DDX60L PCBP1 RAB3IP TOP3A GFI1B YIPF6 DNAJB2 MT2A CLTC LINC01376 ODAD4 CKS2 KMT2E ENSG00000280671 ANAPC5 NUBPL TRMO BIRC5 ENSG00000246250 RAET1E-AS1
ENSG00000260018 TMX3 TMPO-AS1 HDHD5-AS1 FAM161A EEF1B2 MIR219A1 IDI1 BBLN RAB5C FXYD5 SSBP3 VPS37A ATP9A MFSD2A HSPB6 HERC3 SEL1L2 ZNF616 TAFAZZIN CFLAR REV1 GPN1 NSMCE1 OTULIN-DT
CCDC126 RNA5SP21 ZSCAN16-AS1 YWHAH LOC107984948 MYBPC2 INKA1 CLEC4OP SLC46A1 BUB1 SMAD4 RBM48 ZNF462 MRPL19 TTC9C CAPN1 BICDL1 MIR4479 CKLF-CMTM1 CBX7 SNORD118 PPP6R2 RAP2C-AS1 ITGB1BP1 ABCA17P
ZNF875 GPR153 ATP2C1 TNFRSF10B AP001269.4 PEX1 TANGO2 OGT SNORA48 ST7-AS1 MT1X SUPT5H ENSG00000265451 TUBA8 ING1 SLC7A5 SRI RIF1 ALS2CL ENSG00000275693 NARF ENSG00000279925 PMS2P3 SMYD4 ZFAT
SLC43A2 ZNF780A NR1H3 ANKMY1 HIPK3 LAMB2 HS2ST1 ZNF764 SLC16A1 DAGLB PHETA1 ANKRD36C CIBAR1-DT ACP1 VPS33B ENSG00000225969 IQCB1 INSIG1 ZNF506 SMG6 ENSG00000258311 LIG4 WWP2 SDHD SCRIB
FBXO2 IARS1 CENATAC ZNF740 RIT1 ENSG00000231770 AL731577.2 TM4SF19-AS1 CHRAC1 JOSD2 CEP164 TMC7 RAMAC EXT1 RETREG3 LRRC45 APOO LINC02226 CERS5 MACO1 RIMOC1 GRINA CMC4 SUN3 PHTF2
DTNB ENO3 AC092720.1 CLPTM1 ENSG00000280607 PCOTH RWDD4 AOPEP SCYL1 ENSG00000280440 RPSAP31 COQ4 HOXB2 ENSG00000266036 ENSG00000236643 UBE3C AL161421.1 MTMR1 RBM4B ATAD2B RNF126 ZNF8 MCF2L PSMG4 ZNF84
AC026202.3 AC034102.6 AURKAIP1 ZNF467 GALK1 MOK ENSG00000237021 ZNF675 GABARAPL2 FBXL9P RTTN PDLIM5 ARPC1B HOXC10 MLLT3 NSUN6 ENSG00000269403 PDIA3 BLTP2 ST20 SLC9A3-OT1 NLGN1 KIF26B ECI1 TWSG1-DT
RSRC2 GOLGB1 THOC5 AC137590.2 GOLIM4 BCL2L12 IPO11 AC104662.2 GPS2 ENSG00000280417 SPTLC1 PAXBP1 FTX ENSG00000245552 ECHDC1 ZNF573 PHF7 CEP295 AC114956.1 RAB38 GALNT1 LOC101927344 ZNF28 COASY FAAP100
CSNK1D CRTC1 TMOD1 ENSG00000258017 AL136982.7 ENSG00000268400 KIAA0319 TLE1-DT TKT TRUB2 CCDC18 MIR1470 NREPP2 TSEN34 NPAS2 DYNC2I2 KBTBD6-DT STARD6 SAE1 ENSG00000257252 SULF2 PMM1 ENO2 PLAUR UBE2Q2
PPP1R13B H2AC17 ECD KIF23 TRIP12 ADNP MEAK7 TEFM SYNJ2BP ACVR2B CYB5B PRDM10-DT ENSG00000225506 ARIH1 SLC12A4 SUB1 SH3YL1 MADCAM1 JMJD1C CRIP2 MDM4 HOXA10 SYNJ2BP-COX16 IL20RA TLCD4
ULK3 HYI-AS1 GAD1 TBL1X ZZEF1 TERF2 GPN2 H2AC15 TTC28-AS1 NBPF25P CLTCL1 AC015802.4 CTSB GDPGP1 TAF6L PARN C6orf47 SNHG16 AP2S1 ADGRA3 SNORD15A RBM12B-DT VPS26A SP5 IKBKG
LOC729732 AC103724.3 PAM AKAP8 ALKBH5 ENSG00000258777 CIC ENSG00000168852 STARD10 NOCT STX1A KIF26A ZFAND3 PSMD14 SIK3 C8orf58 ANKRD42-DT ENSG00000254929 NOA1 MAPRE2 C11orf24 DPCD CSKMT ROGDI TMEM51
AC013726.1 TM9SF1 ENSG00000245750 RNU6-433P BTK ENSG00000158747 ICAM3 TAX1BP3 HSD17B6 AC009061.1 DDX31 ARPC4-TTLL3 MRPL47 SCAND3 ENSG00000260219 HIVEP1 ENSG00000268643 PACS1 MYOF RPS6KA4 CSMD3 PFKL ZNF219 NAXD-AS1 CCDC163
ENSG00000279601 CTTN SLC4A2 SENP8 KIF14 SNX21 Z97653.1 ARHGEF5 BAIAP2L1 ANKRD52 ANAPC15 BHLHE41 MBNL1-AS1 ITGA2 PHOSPHO2 ENSG00000272894 NUDT8 KCNIP2 ZFTRAF1 NMNAT1 MED15 KIAA0825 MYBL2 LONRF1 ATP5F1D
NEIL1 UBE3A UBE4B TRIM36 ZNF432 ST3GAL3 AL139384.2 LMBRD2 NBPF1 SYTL1 HPCAL1 NMI PHYH LINC02980 AC009831.1 PRDM11 NOS1AP FKBP4 MRPL4 KLHDC3 MYBBP1A SRPK2 RNASEK ENSG00000282278 RHBDD2
ATP5PO APPL1 KRABD5 USO1 AC126763.1 TRAIP METTL8 LACTB2 WDR37 STAM2 ACTA2 NDUFS5 MAN2B1 ARF1 ENSG00000269755 SLC66A1 OGFOD2 FAHD1 LOXL1 UTP6 PPP1R16A ENSG00000230866 RPL18 ZNF566 SLC5A2
FAM187A AC106028.2 SHISA4 NFATC1 ENSG00000270344 MCTS1 ERC1 AKR1D1 SNORA16A POLR2C ENSG00000260213 CETN3-AS1 CAMKK1 LINC01399 CORO1C ZNF761 RPL34-DT LINC02800 AC090115.1 KDSR-DT DAXX ANKRD17-DT IQANK1 ATP13A2 DLC1
FLNA FHOD1 KDM3A MIR4453HG LNP1 SURF2 PSME4 TSPAN12 PNN-AS1 PGAP6 DVL1 PRR11 SNHG12 TSTD3 RAPGEF2 REEP2 AC112907.3 ANAPC11 ENSG00000234350 LMBRD1 NDUFA9 ZNF440 ACHE ENSG00000266086 AC016700.3
METRN COP1 ENSG00000272562 GSTCD YRDC TSFM WDR27 AC011445.2 MIR4664 DSTN NVL JKAMP AJ003147.2 AC008875.1 ENSG00000261029 ENSG00000272086 CHMP7 AP3D1 ZFTA CALU TRIM4 PIGN ENSG00000233396 MIGA2 LCA5L
SNORD52 RORA-AS1 RPA3 DANCR TRIM46 GPR160 EXD1 MRPL34 CCS ZC3H14 DIP2A FBXL15 TRIM7 SLC9A2 APOL3 GPN3 AL138995.1 METTL16 RNMT SPNS2 MRPL15 AC118553.1 STK11IP IL17D KSR1
SRSF6 ENSG00000279584 SPRY4 KBTBD11 ATP6V1A BCAS2 RC3H1-DT DDB1 AHSA2P MIR4734 ENSG00000242337 ASPHD1 LOC102724159 MAP3K5 ERP44 RAB18 EIF2S2 DOCK7-DT ABO ENSG00000272752 TPGS1 EPHA10 ATP8B4 C9orf163 TRIP13
RC3H1 ALDH6A1 U2AF2 YPEL3 ZNF48 SNRPF-DT THAP7-AS1 ZNF799 SYNE4 HNRNPM TMX4 ENSG00000120709 BMP2K-DT BECN1 SEMA3F DENND5A RALY TPI1 AC079174.1 TMX2-CTNND1 TTC21B HNRNPF MPST LPO DHTKD1
IDH1-AS1 MOB1A CD2BP2 ENSG00000224786 FICD CYTH2 LOC124902453 GINS1 NAXE ABCA2 CLCN7 SERINC5 HCCS-DT ADGRL1 TSTD2 AGPAT5 CTC1 MIR548AW DGAT2-DT DST ITPK1 SPATA7 EEF1AKMT1 MED23 SNORD61
EEF2 ENSG00000216621 NCOA6 CRLS1 GMFG ZDHHC5 NDUFB10 FAU ZNF780B ENSG00000272057 ATG9A ENSG00000239911 RNY1 ANKRD13D ENSG00000274269 NIPA2 ENSG00000262730 MIR3195 CFAP52 ENSG00000248275 QDPR PRRT1 ENSG00000235354 ETFB PLA2G6
PTGES2-DT PCYT1A MCM7 MRM3 RETREG2 STAG2 TRIM35 ITPKA AC017083.1 GBA2 GLYR1 EMD DNAJC7 EIF2S3 AL354892.1 ZNF271P WLS FEN1 ENSG00000233937 TRUB1 OPN3 PPIB PTPN12 ENSG00000255145 CKLF
ENSG00000267477 AL592166.1 SNRNP200 CHTF8 PPP1R35-AS1 MLEC CDK12 CLU RBBP5 SRGAP1 ENSG00000239969 PLEKHA5 TRMT2A ATOX1 LINC02901 GET4 SLFN5 TNK1 COPS8-DT LINS1 ENSG00000228350 TOR3A RTEL1-TNFRSF6B RHOC MIR5188
AKR7A2 ATG4B IFT52 MAPKAPK3 ARAP2 MCM10 MX1 PSMG3-AS1 ANKIB1 LOC124904695 PSMD8 CIZ1 DDX59-AS1 TMED10 AC133550.3 CCNI TACC1 GSTM1 CDK5RAP2 DEPDC4 ADCK1 GPR107 RALGAPA2 ANAPC16 ZNF419
SECISBP2 SNORD87 ENSG00000238123 SLC8B1 GAS1 HEXA SMG7 TWF2-DT HAUS4 KIZ OSBPL8 ENSG00000260498 ENSG00000253653 ETV2 INPP5F RPL15 SEC14L1 SMYD3 RAB2B SAFB DLAT ZNF337-AS1 CYB561D2 LNCTAM34A NAGLU
AC015917.2 GLRX AP5M1 LY6K NEK11 ACOT11 RNU11 TCTN1 SERINC2 YIF1A SNORA3A DPH3 CCDC196 NUP54 ENSG00000229766 GABARAPL1 DUT AC005342.1 GLIPR1 REL FNDC3A CCZ1P1 PSMD14-DT HMMR TSNAXIP1

Factor: BRPF3 (bromodomain and PHD finger containing 3)
